# BI02982816

Organism: Homo sapiens
Source: Probes & Drugs

Targets (5):
- CYP3A4 (cytochrome P450 family 3 subfamily A member 4): biochemical pActivity 4.66
- CYP2D6 (cytochrome P450 family 2 subfamily D member 6 (gene/pseudogene)): biochemical pActivity 4.55
- CYP1A2 (cytochrome P450 family 1 subfamily A member 2): biochemical pActivity 4.77
- CYP2C9 (cytochrome P450 family 2 subfamily C member 9): biochemical pActivity 5.19
- GRM1 (glutamate metabotropic receptor 1): biochemical pActivity 7.58; cellular pActivity 7.29
